Organism: Homo sapiens
Source: MSigDB 2026.2.Hs, Human Phenotype Ontology

Members (142):
- GNAO1 (G protein subunit alpha o1)
- COQ4 (coenzyme Q4)
- AP2M1 (adaptor related protein complex 2 subunit mu 1)
- MICAL1 (microtubule associated monooxygenase, calponin and LIM domain containing 1)
- TBC1D24 (TBC1 domain family member 24)
- STX1B (syntaxin 1B)
- KCNH5 (potassium voltage-gated channel subfamily H member 5)
- CIC (capicua transcriptional repressor)
- TSC1 (TSC complex subunit 1)
- GRIN2B (glutamate ionotropic receptor NMDA type subunit 2B)
- UBR5 (ubiquitin protein ligase E3 component n-recognin 5)
- CRIPT (CXXC repeat containing interactor of PDZ3 domain)
- MACF1 (microtubule actin crosslinking factor 1)
- CAMK2B (calcium/calmodulin dependent protein kinase II beta)
- ATP6V1B2 (ATPase H+ transporting V1 subunit B2)
- UNC93B1 (unc-93B1 regulator of TLR signaling)
- ARHGEF9 (Cdc42 guanine nucleotide exchange factor 9)
- RNU12 (RNA, U12 small nuclear)
- TCP1 (t-complex 1)
- GAMT (guanidinoacetate N-methyltransferase)
- HID1 (HID1 domain containing)
- SCN1A (sodium voltage-gated channel alpha subunit 1)
- CNTN2 (contactin 2)
- GNAI1 (G protein subunit alpha i1)
- SCN8A (sodium voltage-gated channel alpha subunit 8)
- TRAF3 (TNF receptor associated factor 3)
- GJC2 (gap junction protein gamma 2)
- NSD1 (nuclear receptor binding SET domain protein 1)
- GABRA1 (gamma-aminobutyric acid type A receptor subunit alpha1)
- ATP6V0C (ATPase H+ transporting V0 subunit c)
- RNU5B-1 (RNA, U5B small nuclear 1)
- STRADA (STE20 related adaptor alpha)
- CDH2 (cadherin 2)
- LRP5 (LDL receptor related protein 5)
- GNB2 (G protein subunit beta 2)
- ZNFX1 (zinc finger NFX1-type containing 1)
- DNM1L (dynamin 1L)
- KCNC2 (potassium voltage-gated channel subfamily C member 2)
- HCN1 (hyperpolarization activated cyclic nucleotide gated potassium channel 1)
- CACNA1A (calcium voltage-gated channel subunit alpha1 A)
- PIGA (phosphatidylinositol glycan anchor biosynthesis class A)
- TBK1 (TANK binding kinase 1)
- LAMC3 (laminin subunit gamma 3)
- PPFIBP1 (PPFIB scaffold protein 1)
- BAIAP2 (BAR/IMD domain containing adaptor protein 2)
- CRELD1 (CRELD disulfide isomerase 1)
- PPP2R5C (protein phosphatase 2 regulatory subunit B'gamma)
- CPA6 (carboxypeptidase A6)
- PCDH19 (protocadherin 19)
- MYT1L (myelin transcription factor 1 like)
- KMT2D (lysine methyltransferase 2D)
- ACSF3 (acyl-CoA synthetase family member 3)
- LGI1 (leucine rich glioma inactivated 1)
- FGF13 (fibroblast growth factor 13)
- CLCN4 (Cl-/H+ antiporter 4)
- KCNQ5 (potassium voltage-gated channel subfamily Q member 5)
- SLC31A1 (solute carrier family 31 member 1)
- GAL (galanin and GMAP prepropeptide)
- FIG4 (FIG4 phosphoinositide 5-phosphatase)
- DOCK7 (dedicator of cytokinesis 7)
- KLHL20 (kelch like family member 20)
- SCN1B (sodium voltage-gated channel beta subunit 1)
- UGGT1 (UDP-glucose glycoprotein glucosyltransferase 1)
- SLC32A1 (solute carrier family 32 member 1)
- MAST3 (microtubule associated serine/threonine kinase 3)
- GABBR2 (gamma-aminobutyric acid type B receptor subunit 2)
- GNB1 (G protein subunit beta 1)
- GTF3C3 (general transcription factor IIIC subunit 3)
- RELN (reelin)
- RNU2-2 (RNA, U2 small nuclear 2)
- MSL2 (MSL complex subunit 2)
- AGO1 (argonaute RISC component 1)
- TICAM1 (TIR domain containing adaptor molecule 1)
- STXBP1 (syntaxin binding protein 1)
- RERE (arginine-glutamic acid dipeptide repeats)
- SPTAN1 (spectrin alpha, non-erythrocytic 1)
- APC2 (APC regulator of Wnt signaling pathway 2)
- GABRA3 (gamma-aminobutyric acid type A receptor subunit alpha3)
- MTOR (mechanistic target of rapamycin kinase)
- PRRT2 (proline rich transmembrane protein 2)
- CEP85L (centrosomal protein 85L)
- CNKSR2 (connector enhancer of kinase suppressor of Ras 2)
- GRIK2 (glutamate ionotropic receptor kainate type subunit 2)
- SCN2A (sodium voltage-gated channel alpha subunit 2)
- KDM6A (lysine demethylase 6A)
- TMEM63B (transmembrane protein 63B)
- GRIN2A (glutamate ionotropic receptor NMDA type subunit 2A)
- ATXN10 (ataxin 10)
- ZFHX3 (zinc finger homeobox 3)
- FMN2 (formin 2)
- CACNA1D (calcium voltage-gated channel subunit alpha1 D)
- ITPR1 (inositol 1,4,5-trisphosphate receptor type 1)
- OPHN1 (oligophrenin 1)
- VPS35L (VPS35 endosomal protein sorting factor like)
- PNPLA8 (patatin like domain 8, phospholipase A2)
- TSC2 (TSC complex subunit 2)
- ATP1A3 (ATPase Na+/K+ transporting subunit alpha 3)
- DEPDC5 (DEP domain containing 5, GATOR1 subcomplex subunit)
- PPOX (protoporphyrinogen oxidase)
- OTUD7A (OTU deubiquitinase 7A)
- KDM6B (lysine demethylase 6B)
- KCNB1 (potassium voltage-gated channel subfamily B member 1)
- PEX1 (peroxisomal biogenesis factor 1)
- CLN8 (CLN8 transmembrane ER and ERGIC protein)
- VPS11 (VPS11 core subunit of CORVET and HOPS complexes)
- TLR3 (toll like receptor 3)
- NUS1 (NUS1 dehydrodolichyl diphosphate synthase subunit)
- CNTNAP2 (contactin associated protein 2)
- ADGRV1 (adhesion G protein-coupled receptor V1)
- TANGO2 (transport and golgi organization 2 homolog)
- LGI4 (leucine rich repeat LGI family member 4)
- PAFAH1B1 (platelet activating factor acetylhydrolase 1b regulatory subunit 1)
- KCNQ2 (potassium voltage-gated channel subfamily Q member 2)
- HTT (huntingtin)
- SLC12A5 (solute carrier family 12 member 5)
- EEFSEC (eukaryotic elongation factor, selenocysteine-tRNA specific)
- NHLRC1 (NHL repeat containing E3 ubiquitin protein ligase 1)
- UNC13A (unc-13 homolog A)
- ATP6V0A1 (ATPase H+ transporting V0 subunit a1)
- EPM2A (EPM2A glucan phosphatase, laforin)
- GRIN1 (glutamate ionotropic receptor NMDA type subunit 1)
- CASR (calcium sensing receptor)
- NPRL2 (NPR2 like, GATOR1 complex subunit)
- KCNQ3 (potassium voltage-gated channel subfamily Q member 3)
- PLCB1 (phospholipase C beta 1)
- KCNT1 (potassium sodium-activated channel subfamily T member 1)
- BRAT1 (BRCA1 associated ATM activator 1)
- SCN9A (sodium voltage-gated channel alpha subunit 9)
- SLC25A22 (solute carrier family 25 member 22)
- FBXL4 (F-box and leucine rich repeat protein 4)
- CACNA2D1 (calcium voltage-gated channel auxiliary subunit alpha2delta 1)
- GABRD (gamma-aminobutyric acid type A receptor subunit delta)
- SUPT16H (SPT16 homolog, facilitates chromatin remodeling subunit)
- NPRL3 (NPR3 like, GATOR1 complex subunit)
- DNM1 (dynamin 1)
- GABRG2 (gamma-aminobutyric acid type A receptor subunit gamma2)
- TRIM8 (tripartite motif containing 8)
- FGFR3 (fibroblast growth factor receptor 3)
- TGFB1 (transforming growth factor beta 1)
- POGZ (pogo transposable element derived with ZNF domain)
- SCN3A (sodium voltage-gated channel alpha subunit 3)
- HIVEP2 (HIVEP zinc finger 2)

Set: HP_FOCAL_IMPAIRED_AWARENESS_SEIZURE
Focal impaired awareness seizure. Focal impaired awareness seizure (or focal seizure with impaired or lost awareness) is a type of focal-onset seizure characterized by some degree (which may be partial) of impairment of the person's awareness of themselves or their surroundings at any point during the seizure. [https://orcid.org/0000-0002-0736-9199, PMID:28276062, PMID:28276064, PMID:9738682]
Exact source: HP:0002384
